# regulation of Wnt signaling pathway (GO:0030111)

Organism: Drosophila melanogaster
Source: FlyEnrichr library GO Biological Process GeneRIF
Set type: genes linked to the term through PubMed papers that mention both

Genes (14):
Tnks, dpp, ras, Axn, Wnt5, pan, brat, Apc2, arm, wg, tkv, bsk, Dsor1, Ubx
